Disease: juvenile amyotrophic lateral sclerosis type 27
Species: Homo sapiens
Database: Alliance of Genome Resources disease annotations
Description: An amyotrophic lateral sclerosis that is characterized by early childhood-onset lower extremity spasticity manifesting as toe walking and gait abnormalities, followed by progressive lower motor neuron-mediated weakness without sensory signs or symptoms and that has material basis in heterozygous mutation in the SPTLC1 gene on chromosome 9q22.
Identifier: DOID:0081381
Synonyms: ALS27; AMYOTROPHIC LATERAL SCLEROSIS 27, JUVENILE; amyotrophic lateral sclerosis type 27
Parent terms: is a autosomal dominant disease; is a Juvenile Amyotrophic Lateral Sclerosis
Evidence codes: IAGP association of genotype and phenotype

Associated genes (1):
- SPTLC1 (serine palmitoyltransferase long chain base subunit 1): implicated, IAGP
